Organism: Homo sapiens
Source: Enrichr library Jensen TISSUES
Set type: genes or proteins expressed in a tissue or cell type
Resource: http://tissues.jensenlab.org/

Genes (72):
ACHE, ADAM10, AKT1, ANXA5, APLP2, APP, ATG5, BACE1, BCL2L1, BDNF, BECN1, CASP12, CASP3, CASP8, CASP9, CAST, CDK5, CHRNA4, CREB1, CYCS, DDIT3, DNM1L, GAP43, GAREM2, GCLC,
GDNF, GPRASP2, GSK3B, HMOX1, HSPA4, HSPA5, IGF1, JUN, LRRK2, MAOA, MAOB, MAP2K1, MAP2K7, MAPK3, MAPK8, MAPT, MFSD12, MIR4487, MYCN, NFE2L2, NGF, NPFF, NPFFR2, NTRK1, NTRK2,
OPRM1, PARK7, PARP1, PHF1, PINK1, PRKN, PRNP, PSEN1, PSENEN, RP11-115D19, SAMD12-AS1, SIRT1, SLC18A2, SLC25A27, SLC6A3, SNCA, SNCAIP, TARDBP, TH, TP53, TXN, URGCP

Set: SH-SY5Y_cell
